# WNK2 (WNK lysine deficient protein kinase 2)

Organism: Homo sapiens
Source: KEA3, STRING library
Content: functional partners from STRING

Associated proteins (385):
A1BG-AS1, A4GALT, ABCC8, ABLIM2, ACER1, ACTL6B, ADCY1, ADCY5, ADCYAP1R1, AFF3, AGGF1, AGTR2, ALS2CL, AMDHD1, ANK1, ANK2, ANK3, ANKRD30BL, AQP8, ARHGEF16, ARIH1, ARL1, ASMT, ASXL1, ATCAY,
ATP1A3, ATP6V1C1, ATP6V1C2, ATRNL1, B4GALT2, BDNF, BNC1, BRD1, BRSK2, BSN, CAB39, CACNA1D, CACNA1I, CADM2, CALN1, CAMKV, CAMSAP3, CAMTA1, CASKIN1, CDK18, CDKL4, CELF3, CELSR2, CFTR, CHGA,
CHGB, CHRM1, CILP2, CKAP4, CKB, CKMT1A, CKMT1B, CLASP2, CLASRP, CLDN19, CLDN7, CLIC6, CLPP, CNTFR, COBL, COL3A1, CORIN, CPLX1, CPLX2, CTNNAL1, CTNND2, CUL3, CXXC5, DACT2, DDAH1,
DDB1, DGKH, DGKK, DHDDS, DNAH2, DNAH7, DNAJC6, DOCK9, DPYSL5, DSE, DUSP18, DUSP26, DVL1, DVL2, DVL3, EAPP, EEF1A2, EGF, EGR4, EIF6, ENTHD1, EP400, EPB41L1, EPB41L4B, EPHA10,
EPHA7, ERI3, ERLIN1, ESS2, EVPL, FA2H, FAM20C, FBXL12, FCRL2, FGD1, FGD3, FHAD1, FHIT, FHL5, FMO1, FMO2, FMO3, FMO5, FMO6P, FOLH1, FOXN3, FRZB, FXYD4, FZD1, FZD10,
FZD2, FZD3, FZD4, FZD5, FZD6, FZD7, FZD8, FZD9, GABRA1, GAK, GATA1, GATA2, GATA3, GATA4, GATA5, GATA6, GCN1, GJD3, GLYR1, GNAO1, GOLGA8J, GPR39, GPRC5B, GRIK3, GRIN1,
GUCA2A, HECTD1, HMSD, HNRNPL, HOXA6, HOXC12, HPDL, HRH3, HTR3B, IDNK, IL6, INPP5J, INSYN2A, IQSEC2, ITM2C, ITPKB, ITPKC, ITSN1, JPH3, JTB, JUN, KCNG3, KCNG4, KCNH7, KCNJ1,
KCNJ10, KCNJ11, KCNJ12, KCNJ3, KCNJ4, KCNJ8, KCNJ9, KCNMA1, KCNQ2, KCNV1, KIF1A, KIF1B, KIF21B, KISS1R, KLF11, KLHL2, KLHL3, KLHL31, KNDC1, LANCL1, LARS1, LEF1, LHFPL3, LHFPL4, LHX6,
LHX8, LINGO1, LRRC58, LRRC8A, LYPD5, MACROD2, MAP2K4, MAP3K1, MAP3K6, MAPK4, MAPK8, MAPT, MATK, MBLAC1, MBP, MCF2L, MNX1, MPP2, MRFAP1, MRPL36, MRPL41, MSH3, MTSS2, MUC17, MYH14,
NACA2, NDRG2, NEDD4L, NELFA, NETO2, NEURL2, NGEF, OSR1, OXSR1, PABPC5, PACSIN1, PARD3B, PCDH1, PCDH20, PCDHB1, PDE12, PDLIM3, PDSS1, PDSS2, PDZD4, PI4K2B, PIF1, PIK3C3, PLSCR5, PPP1R12B,
PPP1R1B, PPP1R27, PRDM2, PRDM5, PRDM8, PRIMA1, PRPSAP2, PSMD2, PSMD3, PSMD4, PTCD3, PTGER2, PTP4A1, PTPRN, PTPRZ1, RACK1, RAMP1, RAP1GAP, RBFOX1, RIIAD1, RIMS4, RIT2, RNASEH1, RNF26, RPGRIP1L,
RPS27A, RYR1, RYR2, SART3, SCG5, SCN4B, SCNN1A, SCNN1B, SCNN1D, SCNN1G, SEMG2, SENP5, SERPINB6, SFRP2, SFRP5, SGK1, SLC12A1, SLC12A2, SLC12A3, SLC12A4, SLC12A5, SLC12A6, SLC12A7, SLC12A8, SLC12A9,
SLC26A1, SLC26A10P, SLC26A11, SLC30A9, SLC7A10, SLC7A3, SLC8A2, SLC9A1, SMOC2, SNCB, SPTBN2, SSR2, STK24, STK39, STRADA, STRADB, STYK1, SUMO4, SYNM, SYT1, SYT10, SYT13, SYT2, SYT3, SYT4,
SYT6, SYT7, SYT9, TAF1C, TET2, TGM1, THAP12, TIMP3, TM6SF1, TMED3, TMEM100, TMEM123, TMEM150B, TMEM259, TMEM59L, TMEM82, TP53, TPK1, TRIB1, TRIB2, TRIM58, TRIP12, TRPS1, TRPV4, TRPV5,
TRPV6, TSC1, TSC2, TSC22D4, TSEN15, TSEN2, TSEN34, TSPAN4, TSTD1, TWNK, TXN2, UBA52, UBB, UBC, UBE2QL1, UBQLN3, UBR1, ULK4, VPS25, VPS50, WDR31, WDR81, WNK1, WNK3, WNK4,
XKR7, YTHDC2, ZBED4, ZFR2, ZGLP1, ZKSCAN1, ZNF341, ZNF626, ZNF676, ZNF687
